oxalate catabolic process
Escherichia coli K-12, Gene Ontology annotations

The chemical reactions and pathways resulting in the breakdown of oxalate, the organic acid ethanedioate.

Identifier: GO:0033611
Synonyms: ethanedioate catabolic process; ethanedioic acid catabolic process; oxalate breakdown; oxalate catabolism; oxalate degradation; oxalic acid catabolic process
Parent terms: is a oxalate metabolic process; is a dicarboxylic acid catabolic process
Aspect: biological process
Evidence codes: IBA biological aspect of ancestor; IDA direct assay; IEA electronic annotation

Genes annotated directly (2):
- frc (formyl-CoA transferase): involved in, IEA
- oxc (oxalyl-CoA decarboxylase): involved in, IDA PMID:20553497; IEA; IBA
